GO Biological Process Annotations 2023
Organism: Homo sapiens
Source: Harmonizome
curated annotations of genes with biological processes

CD74 (negative regulation of peptide secretion; Any process that stops, prevents, or reduces the frequency, rate, or extent of peptide secretion. (Gene Ontology, GO_0002792))
SORD (sorbitol metabolic process; The chemical reactions and pathways involving sorbitol (D-glucitol), one of the ten stereoisomeric hexitols. It can be derived from glucose by reduction of the aldehyde group. (Gene Ontology, GO_0006060))
GRXCR1 (vestibular receptor cell development; The process whose specific outcome is the progression of a vestibular receptor cell over time, from its formation to the mature structure. Cell development does not include the steps involved in committing a cell to a specific fate. (Gene Ontology, GO_0060118))
SLC3A2, SLC7A5, SLC7A8 (L-leucine import across plasma membrane)
TYMP (regulation of gastric motility)
CYP2F1 (hydrocarbon catabolic process)
CLC, FOXP3, HLA-B, LILRB4 (regulation of T cell anergy; Any process that modulates the frequency, rate, or extent of T cell anergy. (Gene Ontology, GO_0002667))
FLOT1 (positive regulation of synaptic transmission, dopaminergic; Any process that activates, maintains or increases the frequency, rate or extent of dopaminergic synaptic transmission, the process of communication from a neuron to another neuron across a synapse using the neurotransmitter dopamine. (Gene Ontology, GO_0032226))
ACER3 (phytosphingosine metabolic process; The chemical reactions and pathways involving phytosphingosine, (2S,3S,4R)-2-aminooctadecane-1,3,4-triol, a constituent of many plant sphingolipids. (Gene Ontology, GO_0006671))
CDK16, GHRH, GHRL, GHSR, RAB1A (growth hormone secretion; The regulated release of growth hormone from secretory granules into the blood. (Gene Ontology, GO_0030252))
APOB, LPIN1, SIRT1, SLC27A5 (triglyceride mobilization; The release of triglycerides, any triester of glycerol, from storage within cells or tissues, making them available for metabolism. (Gene Ontology, GO_0006642))
TREH (trehalose catabolic process; The chemical reactions and pathways resulting in the breakdown of trehalose, a disaccharide isomeric with sucrose and obtained from certain lichens and fungi. (Gene Ontology, GO_0005993))
ASNS, ATF4, NIT2 (asparagine metabolic process; The chemical reactions and pathways involving asparagine, 2-amino-3-carbamoylpropanoic acid. (Gene Ontology, GO_0006528))
EEF1A1 (regulation of D-erythro-sphingosine kinase activity)
RNF213 (lipid modification by small protein conjugation)
AMELX, ASPN, BCOR, MMP20, TFAP2A, WNT6 (regulation of tooth mineralization; Any process that modulates the frequency, rate or extent of tooth mineralization, the deposition of calcium salts in tooth structures. (Gene Ontology, GO_0070170))
AQP1, NR3C1, PCK1, PCK2 (cellular response to dexamethasone stimulus; Any process that results in a change in state or activity of a cell (in terms of movement, secretion, enzyme production, gene expression, etc.) as a result of a dexamethasone stimulus. (Gene Ontology, GO_0071549))
ABCA13, ABCB4, CETP, LIPG, NR1H2, NR1H3 (positive regulation of sterol transport; Any process that activates or increases the frequency, rate or extent of the directed movement of sterols into, out of or within a cell, or between cells, by means of some agent such as a transporter or pore. (Gene Ontology, GO_0032373))
ATP1A1, ATP1A2, ATP1A3 (response to glycoside; Any process that results in a change in state or activity of a cell or an organism (in terms of movement, secretion, enzyme production, gene expression, etc.) as a result of a glycoside stimulus. (Gene Ontology, GO_1903416))
RGS14 (negative regulation of synaptic plasticity; A process that decreases synaptic plasticity, the ability of synapses to change as circumstances require. They may alter function, such as increasing or decreasing their sensitivity, or they may increase or decrease in actual numbers. (Gene Ontology, GO_0031914))
PLCB1 (negative regulation of monocyte extravasation; Any process that stops, prevents or reduces the frequency, rate or extent of monocyte extravasation. (Gene Ontology, GO_2000438))
AK5 (dADP biosynthetic process; The chemical reactions and pathways resulting in the formation of dADP, deoxyadenosine diphosphate (2'-deoxyadenosine 5'-diphosphate). (Gene Ontology, GO_0006173))
PARK7 (positive regulation of pyrroline-5-carboxylate reductase activity; Any process that activates or increases the frequency, rate or extent of pyrroline-5-carboxylate reductase activity. (Gene Ontology, GO_1903168))
ADIPOQ, C1QC, INHA, INHBA, PTPN2 (negative regulation of macrophage differentiation; Any process that stops, prevents, or reduces the frequency, rate or extent of macrophage differentiation. (Gene Ontology, GO_0045650))
HNF1A, HNF1B, LRRK2, PAX2 (regulation of kidney size; Any process that modulates the size of a kidney. (Gene Ontology, GO_0035564))
LOX, LOXL1, LOXL2, LOXL3, LOXL4 (peptidyl-lysine oxidation)
AWAT1, AWAT2, FAR1, FAR2 (wax metabolic process; The chemical reactions and pathways involving wax, a compound containing C16 and C18 fatty acids. (Gene Ontology, GO_0010166))
CAMK2D, CHGA, HRC, PDE4B, PDE4D, PLN (regulation of relaxation of cardiac muscle; Any process that modulates the frequency, rate or extent of relaxation of cardiac muscle. (Gene Ontology, GO_1901897))
CSRP3, HTR2B, MYOC, RYR2, TCAP, TTN (striated muscle hypertrophy; The enlargement or overgrowth of all or part of an organ due to an increase in size of muscle cells without cell division. In the case of striated muscle, this happens due to the additional synthesis of sarcomeric proteins and assembly of myofibrils. (Gene Ontology, GO_0014897))
AQP1, AQP8, CFTR, SLC26A6, SLC5A1 (epithelial fluid transport; The directed movement of fluid across epithelia. (Gene Ontology, GO_0042045))
